Organism: Arabidopsis thaliana
Source: Gene Ontology annotations
Aspect: biological process
Evidence codes: IEA electronic annotation

Genes annotated directly (1):
- AT4G33140 (Haloacid dehalogenase-like hydrolase (HAD) superfamily protein): involved in, IEA

GO term: deoxyribonucleotide catabolic process
The chemical reactions and pathways resulting in the breakdown of a deoxyribonucleotide, a compound consisting of deoxyribonucleoside (a base linked to a deoxyribose sugar) esterified with a phosphate group at either the 3' or 5'-hydroxyl group of the sugar.
Identifier: GO:0009264
Synonyms: deoxyribonucleotide breakdown; deoxyribonucleotide catabolism; deoxyribonucleotide degradation
Parent terms: is a catabolic process; is a deoxyribonucleotide metabolic process
